MP_ABNORMAL_SMALL_INTESTINE_CRYPTS_OF_LIEBERKUHN_MORPHOLOGY
Mus musculus, MSigDB 2026.2.Mm, Mammalian Phenotype Ontology

any structural anomaly of the parallel, tubular, epithelial pits (crypts) with openings at the bases of the small intestinal villi; their thin walls are formed by columnar epithelial cells: mostly undifferentiated stem and intermediate cells and an increasing number of mucus-secreting goblet cells as the small intestine proceeds distally, all of which migrate out of the glands onto the villi, but also protein- (enzyme-) secreting Paneth cells that remain in the glands

Exact source: MP:0004841

Members (35):
- Agr2 (anterior gradient 2)
- Ap1m2 (adaptor protein complex AP-1, mu 2 subunit)
- Atg16l1 (autophagy related 16 like 1)
- B4galt1 (UDP-Gal:betaGlcNAc beta 1,4- galactosyltransferase, polypeptide 1)
- Bcl2 (B cell leukemia/lymphoma 2)
- Car9
- Cbfa2t2 (CBFA2/RUNX1 translocation partner 2)
- Cftr (CF transmembrane conductance regulator)
- Cldn15 (claudin 15)
- Enpp7 (ectonucleotide pyrophosphatase/phosphodiesterase 7)
- Fen1 (flap structure specific endonuclease 1)
- Fgf9 (fibroblast growth factor 9)
- Foxl1 (forkhead box L1)
- Fzd5 (frizzled class receptor 5)
- Gatm (glycine amidinotransferase (L-arginine:glycine amidinotransferase))
- Gpx1 (glutathione peroxidase 1)
- Hprt1 (hypoxanthine phosphoribosyltransferase 1)
- Htr2a (5-hydroxytryptamine (serotonin) receptor 2A)
- Lpo (lactoperoxidase)
- Mcm2 (minichromosome maintenance complex component 2)
- Mex3a (mex3 RNA binding family member A)
- Myc (Myc proto-oncogene, bHLH transcription factor)
- Nkx2-3 (NK2 homeobox 3)
- Nrip1 (nuclear receptor interacting protein 1)
- Ptgs1 (prostaglandin-endoperoxide synthase 1)
- Rc3h1 (RING CCCH (C3H) domains 1)
- Rnase4 (ribonuclease, RNase A family 4)
- Sec23b (SEC23 homolog B, COPII coat complex component)
- Slc6a4 (solute carrier family 6 (neurotransmitter transporter, serotonin), member 4)
- Slc9a8 (solute carrier family 9 (sodium/hydrogen exchanger), member 8)
- Spdef (SAM pointed domain containing ets transcription factor)
- Stx2 (syntaxin 2)
- Tvp23b (trans-golgi network vesicle protein 23B)
- Usp22 (ubiquitin specific peptidase 22)
- Yipf6 (Yip1 domain family, member 6)
